DPRX (divergent-paired related homeobox)
Homo sapiens, ChEA3 tissue library, lymphatic

Content: genes co-expressed with the factor in samples of this tissue

Co-expressed genes (299):
RP11-959I15.1, SP6, PPARG, CST6, RP11-84C10.1, CYCSP6, AL022344.2, SLC39A2, CTD-2269E23.3, CTC-339O9.2, RP11-601H16.1, GPR15LG, ACE2, KRT20, FAHD2P1, FREM2, PTPRR, AP000705.6, GUCA2A, DHRS2, HAVCR1, RP11-138C24.2, RP11-42L13.3, CRH, FZD5,
S100G, PRLR, NOP56P2, SOX14, RP3-377O6.2, CYP4Z2P, SCNN1G, CHIAP3, PCDH10, HOXA13, AC008132.14, MAGEA5P, RP11-643A5.1, VSIG2, ASIC5, HYAL6P, ATG3P1, PLA2G2F, RP11-557C9.1, TDRD1, ADGRF4, PSORS1C2, CYP2J2, RP11-536C10.26, NIPA2P2,
AC091492.2, ZNF619P1, DLGAP1, RP11-100E13.3, HMGCS2, PADI3, ZNF486, RP11-42L13.2, UPK1B, MBNL3, CHCHD3P2, MYCL, TRIM33, SACK1B, RP11-143H17.1, RP11-108N13.1, C7orf33, NPPB, CTC-559E9.13, PSCA, ANGPT4, ACER2, AMOT, CEACAMP5, ELF5,
TOX3, RP4-591B8.3, PTPRM, FERMT1, NBPF22P, RPL7L1P2, CTD-2299E8.1, CIMAP3, FAM8A4P, IGFBP3, RP11-30B1.1, PITX2, UPK3A, CTD-2138O14.1, GRHL1, BMP3, NF1P11, RP11-56H7.2, DENND4C, NEBL, TMEM229A, VGLL1, ACOX1, GFPT1, RP11-184J23.2,
NFYAP1, CFAP47, NIPAL1, RP11-472F14.4, PKHD1, NET1, RP13-157F18.2, SLC38A4, BNIP3P24, PLEKHG6, SKP2, SLC7A15P, RP11-288C17.3, ADAM10, SEPTIN8, SOWAHB, RPS20P23, NF1P4, MAGEA8, AC005229.5, FMO9P, FSCB, PTPN21, ISM2, RP11-1217F2.22,
CTD-2542C24.14, GRHL3, RP11-98E6.1, TRHDE, IGSF3, RP5-1173P7.1, ATP12A, AC024067.1, RP11-288C17.1, PPP1R3C, PKD1L1, OR7E4P, RP5-862P8.2, SLC11A2, FLRT3, CERS3, MDFI, NECTIN4, EDA2R, MRPL57P1, STS, QSER1, DNMT3B, MORF4L1P7, ANO6,
CD46, SPAM1, FXYD3, SOWAHC, GLDC, SLC30A2, SMARCA1, MAN1A2, TOMM34, RP11-407N17.3, GABRE, LSP1P3, CTD-2533G20.1, ZNF732, HSPD1P6, MTND1P21, KCNK5, TMEM45B, CTB-167G5.6, HSD3B1, RP11-611O2.6, C1QTNF3, BNIP3P16, CD24, OLR1,
HCAR1, RPL7P29, RP11-614F17.1, NPY4R2, BSNDP1, PPM1H, R3HDM2P1, CCNYL2, SPINT1, AC000041.8, LRRC19, RPL31P20, SYTL5, CDCA4P4, MED15P1, RDX, F11R, EPAS1, AC009310.1, CDH1, TRAM1, AMMECR1LP1, GATM, SUMO2P2, FNDC3B,
HMGB1P16, GUSBP12, ITGB1, NHERF4, SLC52A3, LIPG, UGGT2, NHLH2, BAMBI, ADGRA3, GALNT1, GPR78, AXDND1, NDUFS5P4, DNAJC3, SYT16, AP001425.14, ARSDP1, UQCRHP2, ATP7B, ERBB3, PTPN20CP, EVPL, TINAGL1, PM20D1,
ARF1P3, MKRN5P, AC104451.2, ITGB6, ELF3, NECTIN1, LRP11, HSPE1P11, OR7E62P, MTND4P4, SLC23A2, KB-1073A2.1, MIX23P3, KRT80, MIA2, CHIA, TPST1, ZNF91, ANKS1A, CTD-2046J7.1, REN, GAREM1, SUSD1, FGFR3, GPAM,
POSTN, POF1B, EEA1, RPL5P16, PGCKA1, RP11-777B9.5, LINGO1, FAT1, RP11-399K21.5, ST13P14, TJP2, GRIN2D, RALBP1, PEX13, CGN, RP4-789D17.4, HS3ST5, ZNF664, ENTPD5, BRINP2, MNS1, CAB39L, CSDE1, VGLL3, MRGPRX1,
THBS2, RPL17P35, RP11-684B2.5, IL20RA, MDM2, MTCO1P5, AMOTL2, DAPK1, MTCO3P35, CPD, PICALM, UNC13C, CD2AP, CPAMD8, KRT24, SETD3, FYTTD1P1, BICDL2, OR5AC4P, PCDHGA2, LRATD1, ITGAV, PPP6R3, DSCR4
